# protein homodimerization activity

Organism: Candidozyma auris
Source: Gene Ontology annotations
Aspect: molecular function
Evidence codes: IEA electronic annotation

Binding to an identical protein to form a homodimer.

Genes annotated directly: enables, IEA (8):
- B9J08_000757
- B9J08_000862
- B9J08_003449
- B9J08_003684
- CJI97_000758
- CJI97_000880
- CJI97_003523
- CJI97_003759

Identifier: GO:0042803
Parent terms: is a identical protein binding; is a protein dimerization activity
